microRNA set: SMAD4 MH2 Domain Mutants in Cancer
Species: Homo sapiens
Database: miEAA, miRPathDB Reactome mature

microRNAs (14):
hsa-miR-125a-5p hsa-miR-145-5p hsa-miR-146a-5p hsa-miR-15b-5p hsa-miR-18a-5p hsa-miR-199a-5p hsa-miR-200a-3p hsa-miR-203a-3p hsa-miR-205-5p hsa-miR-27a-3p hsa-miR-27b-3p hsa-miR-323a-3p hsa-miR-6072 hsa-miR-6891-3p
